Relations of Homo sapiens TPM1 in curated interaction databases, through Pathway Commons

TPM1 interacts with ABI2 (BioGRID) [PMID 22863883]; ACSL1 (BioGRID) [PMID 35831314]; ACTA1 (HPRD) [PMID 11071908]; ACTA2 (BioGRID) [PMID 22939629]; ACTB (IntAct/BioGRID/HPRD) [PMID 9108196, 26496610]; ACTC1 (IntAct/BioGRID) [PMID 22939629, 30021884]; ACTN1 (BioGRID) [PMID 26344197]; ACTN2 (BioGRID) [PMID 26344197]; ACTN4 (BioGRID) [PMID 26344197]; AHCY (IntAct) [PMID 28877994]; AHCYL1 (BioGRID) [PMID 22939629]; AKT3 (IntAct/BioGRID) [PMID 30833792]; ANLN (IntAct/BioGRID) [PMID 26496610, 31586073]; APEX1 (BioGRID) [PMID 28986522]; APOE (BioGRID) [PMID 27684187]; APOH (IntAct) [PMID 19805618]; APPL2 (BioGRID) [PMID 22863883]; AR (BioGRID) [PMID 32814769]; ATF2 (IntAct/BioGRID) [PMID 22304920]; ATP5PB (BioGRID) [PMID 26344197]; BAG5 (BioGRID) [PMID 32850835]; BAP1 (BioGRID) [PMID 35446349]; BLOC1S6 (IntAct/BioGRID) [PMID 32296183]; BMI1 (IntAct) [PMID 34316702]; BRCA1 (BioGRID) [PMID 22990118].
TPM1 interacts with BTF3 (BioGRID) [PMID 33644029]; C1orf216 (IntAct/BioGRID) [PMID 25416956]; CAGE1 (IntAct/BioGRID) [PMID 25416956, 25910212]; CAPZA2 (IntAct/BioGRID) [PMID 26496610]; CAPZB (BioGRID) [PMID 35271311]; CBS (IntAct/BioGRID) [PMID 30021884]; CCDC102A (IntAct/BioGRID) [PMID 26186194, 28514442, 33961781]; CCDC112 (IntAct/BioGRID) [PMID 30021884]; CCHCR1 (IntAct/BioGRID) [PMID 32296183]; CCNF (BioGRID) [PMID 33729478]; CD247 (IntAct) [PMID 24502978]; CDC37 (BioGRID) [PMID 22863883]; CDC42 (BioGRID) [PMID 31478661]; CDK2 (IntAct/BioGRID) [PMID 26496610]; CDK7 (BioGRID) [PMID 36042349]; CDK9 (BioGRID) [PMID 26209609]; CFAP184 (IntAct/BioGRID) [PMID 32296183, 33961781]; CFAP97 (IntAct/BioGRID) [PMID 26496610]; CFTR (IntAct/BioGRID) [PMID 26618866, 29924966]; CHMP4C (BioGRID) [PMID 31586073]; CKB (BioGRID) [PMID 26344197]; CLEC4D (BioGRID) [PMID 34709727]; CLIP4 (IntAct/BioGRID) [PMID 23414517]; CLUAP1 (BioGRID) [PMID 29615496]; CNN1 (BioGRID) [PMID 2161834, 2455687].
TPM1 interacts with CNN2 (BioGRID) [PMID 22939629]; CNTLN (IntAct/BioGRID) [PMID 26186194, 28514442, 33961781]; COX15 (IntAct/BioGRID) [PMID 29128334]; COX4I1 (IntAct/BioGRID) [PMID 26344197, 29568061]; COX5A (BioGRID) [PMID 26344197]; CROCC (IntAct/BioGRID) [PMID 26186194, 28514442, 33961781]; CTNNB1 (BioGRID) [PMID 27684187]; CTTN (IntAct) [PMID 28877994]; DBN1 (IntAct/BioGRID) [PMID 22939629, 26496610]; DDX24 (BioGRID) [PMID 35864588]; DLD (IntAct/BioGRID) [PMID 29128334]; DLG5 (IntAct/BioGRID) [PMID 26186194, 28514442, 33961781]; DLST (IntAct/BioGRID) [PMID 29128334]; DNAJC7 (BioGRID) [PMID 22863883]; DNM1L (IntAct/BioGRID) [PMID 29128334]; DOT1L (BioGRID) [PMID 35850772]; DST (IntAct) [PMID 26496610]; DYRK1A (BioGRID) [PMID 30773093, 30979931]; DYRK3 (IntAct/BioGRID) [PMID 32707033]; EAPP (BioGRID) [PMID 33961781]; ECT2 (BioGRID) [PMID 31586073]; EGFR (BioGRID) [PMID 20029029]; EIF4A3 (BioGRID) [PMID 35831314]; ELAVL1 (BioGRID) [PMID 19322201]; ELF3 (IntAct/BioGRID) [PMID 35140242].
TPM1 interacts with ENDOG (IntAct/BioGRID) [PMID 26186194, 28514442, 33961781]; EP300 (BioGRID) [PMID 30110629]; EPB41 (HPRD) [PMID 11071908]; ERG (BioGRID) [PMID 21575865]; ESR1 (IntAct/BioGRID) [PMID 31527615]; ESR2 (IntAct/BioGRID) [PMID 21951318]; ETFA (BioGRID) [PMID 22863883]; EXOC4 (IntAct/BioGRID) [PMID 26186194, 28514442, 33961781]; EXOC7 (BioGRID) [PMID 33961781]; EZH2 (BioGRID) [PMID 36517590]; FAM9C (IntAct/BioGRID) [PMID 32296183, 33961781]; FBXW7 (BioGRID) [PMID 33658012]; FGA (IntAct/BioGRID) [PMID 32296183]; FHIP1B (IntAct/BioGRID) [PMID 34882091]; FLNA (IntAct/BioGRID) [PMID 26496610]; FOS (IntAct/BioGRID) [PMID 35140242]; FOXK1 (BioGRID) [PMID 22863883]; FOXL1 (IntAct/BioGRID) [PMID 35140242]; FOXO1 (BioGRID) [PMID 36964488]; FURIN (BioGRID) [PMID 34709727]; G3BP1 (BioGRID) [PMID 26777405]; GALNT18 (IntAct/BioGRID) [PMID 30021884]; GATA4 (IntAct/BioGRID) [PMID 35140242]; GEM (IntAct/BioGRID) [PMID 30833792]; GOLGA2 (IntAct/BioGRID) [PMID 25416956, 25910212].
TPM1 interacts with GOLGA3 (BioGRID) [PMID 26186194]; GRB2 (IntAct) [PMID 12577067]; H3C1 (IntAct/BioGRID) [PMID 29568061]; H3C10 (IntAct/BioGRID) [PMID 29568061]; H3C11 (IntAct/BioGRID) [PMID 29568061]; H3C12 (IntAct/BioGRID) [PMID 29568061]; H3C2 (IntAct/BioGRID) [PMID 29568061]; H3C3 (IntAct/BioGRID) [PMID 29568061]; H3C4 (IntAct/BioGRID) [PMID 29568061]; H3C6 (IntAct/BioGRID) [PMID 29568061]; H3C7 (IntAct/BioGRID) [PMID 29568061]; H3C8 (IntAct/BioGRID) [PMID 29568061]; HDAC1 (BioGRID) [PMID 35831314]; HDAC6 (BioGRID) [PMID 35676659]; HMGB1 (BioGRID) [PMID 35831314]; HOMER1 (IntAct/BioGRID) [PMID 26186194, 28514442, 33961781]; HSP90B1 (BioGRID) [PMID 22863883]; HSPB8 (IntAct/BioGRID) [PMID 32707033]; HTRA4 (IntAct/BioGRID) [PMID 31470122]; IFIT3 (IntAct/BioGRID) [PMID 25910212]; IFITM3 (BioGRID) [PMID 34709727]; IKBIP (BioGRID) [PMID 33961781]; IKBKG (IntAct/BioGRID) [PMID 26186194, 28514442, 33961781]; IQGAP1 (IntAct/BioGRID) [PMID 26496610]; IRF8 (IntAct/BioGRID) [PMID 35140242].
TPM1 interacts with ISG15 (BioGRID) [PMID 33024031]; JUN (IntAct/HPRD) [PMID 1631061, 25609649]; JUND (IntAct/BioGRID) [PMID 26186194, 28514442]; KCTD15 (BioGRID) [PMID 29665387]; KIF14 (BioGRID) [PMID 31586073]; KLHL21 (IntAct/BioGRID) [PMID 26186194, 28514442, 33961781]; KXD1 (IntAct/BioGRID/HPRD) [PMID 16189514, 25416956, 25910212, 26186194, 28514442, 32296183 and 1 more]; L1TD1 (IntAct) [PMID 25702638]; LARS1 (BioGRID) [PMID 27684187]; LINC00632 (BioGRID) [PMID 36527092]; LRCH3 (IntAct/BioGRID) [PMID 24255178]; LRRK2 (BioGRID) [PMID 20876399]; MAD1L1 (IntAct/BioGRID) [PMID 25416956, 25910212, 26186194, 26871637, 28514442, 32296183 and 1 more]; MAPT (IntAct) [PMID 35063084]; MAST2 (IntAct/BioGRID) [PMID 23414517]; MDC1 (BioGRID) [PMID 22990118]; MEN1 (BioGRID) [PMID 35850772]; MT3 (BioGRID) [PMID 35503771]; MYC (BioGRID) [PMID 35013218]; MYCN (BioGRID) [PMID 35013218]; MYH1 (BioGRID) [PMID 26344197]; MYH2 (BioGRID) [PMID 26344197]; MYH4 (BioGRID) [PMID 26344197]; MYH6 (BioGRID) [PMID 26344197]; MYH7B (BioGRID) [PMID 26344197].
TPM1 interacts with MYH8 (BioGRID) [PMID 26344197]; MYH9 (IntAct/BioGRID) [PMID 26496610]; MYL1 (HPRD) [PMID 11071908]; MYO18A (IntAct/BioGRID) [PMID 26496610]; MYO19 (IntAct/BioGRID) [PMID 26496610]; MYOC (BioGRID) [PMID 16289162]; NAPA (IntAct) [PMID 28877994]; NAPG (IntAct) [PMID 28877994]; NDUFB10 (BioGRID) [PMID 26344197]; NEB (BioGRID) [PMID 25110572]; NELFCD (BioGRID) [PMID 35831314]; NES (BioGRID) [PMID 33961781]; NKX2-5 (IntAct/BioGRID) [PMID 35140242]; NOD2 (BioGRID) [PMID 27812135]; NPC1 (BioGRID) [PMID 33144569]; NUDCD2 (BioGRID) [PMID 22939629]; OGA (BioGRID) [PMID 22863883]; OPA1 (BioGRID) [PMID 32877691]; PAN2 (BioGRID) [PMID 23398456]; PARK7 (IntAct/BioGRID) [PMID 29128334]; PDLIM7 (IntAct/BioGRID) [PMID 26496610]; PHGDH (IntAct) [PMID 28877994]; PIM3 (IntAct/BioGRID) [PMID 32707033]; PIN4 (BioGRID) [PMID 35271311]; PKD2 (HPRD) [PMID 12527301].
TPM1 interacts with PLEKHA4 (BioGRID) [PMID 31091453]; PLEKHA7 (IntAct) [PMID 28877994]; PPP1CB (IntAct/BioGRID) [PMID 26496610]; PPP4R2 (BioGRID) [PMID 22939629]; PPP6R3 (BioGRID) [PMID 22863883]; PRKAB2 (IntAct) [PMID 24625528]; PRKAG2 (IntAct/BioGRID) [PMID 32707033]; PRKN (BioGRID) [PMID 24244333]; PSMA1 (BioGRID) [PMID 35831314]; PSMB1 (BioGRID) [PMID 35831314]; PSMB10 (BioGRID) [PMID 35271311]; PSMC5 (IntAct/BioGRID) [PMID 32296183]; PSMD13 (BioGRID) [PMID 35831314]; PSMD2 (BioGRID) [PMID 35831314]; RAB27A (IntAct/BioGRID) [PMID 30833792]; RAF1 (BioGRID) [PMID 36244648]; RAP1B (BioGRID) [PMID 33961781]; RBM15 (BioGRID) [PMID 22939629]; RBM39 (BioGRID) [PMID 28302793]; RBPJ (IntAct/BioGRID) [PMID 25609649]; RHOBTB2 (BioGRID) [PMID 31871319]; RHOD (BioGRID) [PMID 31871319]; RHOV (BioGRID) [PMID 31871319]; RIPK3 (IntAct) [PMID 14743216]; RND3 (BioGRID) [PMID 31871319].
TPM1 interacts with RNF181 (BioGRID) [PMID 29511261]; RNF8 (BioGRID) [PMID 35831895]; RPN1 (IntAct) [PMID 28877994]; RPN2 (BioGRID) [PMID 36168628]; RPRD1B (IntAct) [PMID 28877994]; RPS3 (BioGRID) [PMID 22939629]; RPSA (IntAct) [PMID 28877994]; RRBP1 (IntAct) [PMID 28877994]; RSPRY1 (IntAct) [PMID 28877994]; RUFY2 (IntAct/BioGRID) [PMID 26186194, 28514442, 33961781]; S100A2 (HPRD) [PMID 9092943]; SAFB (IntAct) [PMID 28877994]; SCLT1 (IntAct/BioGRID) [PMID 26186194, 28514442, 33961781]; SDC4 (IntAct) [PMID 28877994]; SEC13 (IntAct) [PMID 28877994]; SEC23A (IntAct/BioGRID) [PMID 22939629, 28877994]; SEC23B (IntAct) [PMID 28877994]; SEC24C (IntAct) [PMID 28877994]; SEH1L (IntAct) [PMID 28877994]; SEMA7A (IntAct) [PMID 28877994]; SEPHS1 (IntAct) [PMID 28877994]; SEPTIN2 (IntAct) [PMID 28877994]; SEPTIN7 (IntAct) [PMID 28877994]; SERPINH1 (IntAct) [PMID 28877994]; SET (IntAct) [PMID 28877994].
TPM1 interacts with SETD1A (IntAct) [PMID 28877994]; SF1 (IntAct) [PMID 28877994]; SF3B1 (BioGRID) [PMID 22939629]; SF3B2 (BioGRID) [PMID 22939629]; SFPQ (IntAct) [PMID 28877994]; SGF29 (IntAct) [PMID 28877994]; SGTA (IntAct) [PMID 28877994]; SH3GL1 (IntAct) [PMID 28877994]; SH3KBP1 (IntAct) [PMID 28877994]; SHKBP1 (IntAct) [PMID 28877994]; SHTN1 (BioGRID) [PMID 22863883]; SIPA1L3 (IntAct) [PMID 28877994]; SIX1 (BioGRID) [PMID 34079090]; SLBP (IntAct) [PMID 28877994]; SLFN11 (BioGRID) [PMID 33863777]; SMN1 (IntAct) [PMID 28877994]; SMN2 (IntAct) [PMID 28877994]; SMTN (IntAct) [PMID 28877994]; SNAPIN (IntAct/BioGRID) [PMID 23414517]; SNRNP70 (IntAct) [PMID 28877994]; SNW1 (IntAct) [PMID 28877994]; SNX9 (IntAct) [PMID 28877994]; SOAT1 (IntAct/BioGRID) [PMID 29128334]; SORBS1 (IntAct) [PMID 28877994]; SORBS2 (IntAct) [PMID 28877994].
TPM1 interacts with SORD (BioGRID) [PMID 22939629]; SP1 (BioGRID) [PMID 22266860]; SPAG9 (IntAct/BioGRID) [PMID 28514442, 33961781]; SPINT1 (IntAct) [PMID 28877994]; SPTAN1 (IntAct) [PMID 28877994]; SPTBN1 (IntAct/BioGRID) [PMID 12543979, 28877994]; SQSTM1 (IntAct) [PMID 28877994]; SRC (IntAct) [PMID 28877994]; SRRM2 (IntAct) [PMID 28877994]; SRRT (IntAct) [PMID 28877994]; SRXN1 (BioGRID) [PMID 22939629]; SSR1 (IntAct) [PMID 28877994]; STAT1 (IntAct/BioGRID) [PMID 35140242]; STAT5B (IntAct/BioGRID) [PMID 35140242]; STAU1 (BioGRID) [PMID 36232890]; STOML2 (IntAct) [PMID 28877994]; STON2 (IntAct) [PMID 28877994]; STUB1 (BioGRID) [PMID 22863883]; SULT1A1 (BioGRID) [PMID 22939629]; SYCE1 (IntAct/BioGRID) [PMID 25416956, 25910212, 33961781]; SYNPO (IntAct/BioGRID) [PMID 26496610]; TES (BioGRID) [PMID 28378594]; TET2 (BioGRID) [PMID 29735542]; TFCP2 (BioGRID) [PMID 31501420]; TFPT (IntAct/BioGRID) [PMID 25416956, 25910212].
TPM1 interacts with TGFBR1 (BioGRID) [PMID 12543979]; THOC1 (BioGRID) [PMID 22939629]; THOC2 (BioGRID) [PMID 22939629]; TIFAB (IntAct) [PMID 32101751]; TLX1 (IntAct/BioGRID) [PMID 35140242]; TMOD1 (BioGRID) [PMID 34079125]; TMOD2 (HPRD) [PMID 8886980]; TMPO (BioGRID) [PMID 28902428]; TNF (BioGRID) [PMID 27545878]; TNNI1 (BioGRID) [PMID 26344197]; TNNT1 (IntAct/BioGRID/HPRD) [PMID 6822572, 21516116, 25416956, 25910212]; TNNT2 (BioGRID/HPRD) [PMID 6746613]; TOLLIP (BioGRID) [PMID 33545068]; TOP3B (BioGRID) [PMID 34709727]; TP53 (BioGRID) [PMID 25144556]; TPM2 (IntAct/BioGRID/HPRD) [PMID 3857586, 7568216, 22939629, 26186194, 28514442, 30021884 and 2 more]; TPM3 (BioGRID) [PMID 22939629, 26186194, 26344197, 33961781]; TPM4 (IntAct/BioGRID) [PMID 22939629, 25416956, 26186194, 28514442, 33961781, 35831314]; TRIM26 (BioGRID) [PMID 33869196]; TRIM37 (BioGRID) [PMID 33194618]; TSSC4 (IntAct/BioGRID) [PMID 26186194, 28514442, 33961781]; TWNK (IntAct/BioGRID) [PMID 26496610]; UFL1 (BioGRID) [PMID 32807901]; ULK1 (IntAct/BioGRID) [PMID 32707033]; VDAC1 (IntAct/BioGRID) [PMID 29128334].
TPM1 interacts with VMP1 (IntAct/BioGRID) [PMID 30833792]; WASHC1 (BioGRID) [PMID 32296183]; WTAP (IntAct/BioGRID) [PMID 29507755]; YAP1 (BioGRID) [PMID 31501420]; YEATS4 (IntAct/BioGRID) [PMID 32296183]; YWHAG (IntAct/BioGRID) [PMID 36931259]; YWHAQ (IntAct/BioGRID) [PMID 20618440, 36931259]; YWHAZ (IntAct) [PMID 20618440]; ZBTB18 (IntAct) [PMID 35800763]; ZIC3 (IntAct/BioGRID) [PMID 35140242]; ZNF746 (BioGRID) [PMID 25315684]; ZRANB1 (BioGRID) [PMID 35944360]; ZYX (BioGRID) [PMID 22939629].